Organism: Mus musculus
Source: Gene Ontology annotations
Aspect: biological process
Further genes annotated only to more specific terms: 335
Evidence codes: IBA biological aspect of ancestor; IDA direct assay; IEA electronic annotation; IGI genetic interaction; IMP mutant phenotype; IPI physical interaction; ISO sequence orthology; ISS sequence or structural similarity; TAS traceable author statement

Genes annotated directly (39):
- Ahi1 (Abelson helper integration site 1): involved in, IMP PMID:20956301
- Alk (anaplastic lymphoma kinase): acts upstream of or within, ISO | involved in, IEA; IBA; ISO
- Alkal1 (ALK and LTK ligand 1): acts upstream of or within, ISO | involved in, IEA; ISO
- Alkal2 (ALK and LTK ligand 2): acts upstream of or within, ISO | involved in, ISO
- Angpt1 (angiopoietin 1): acts upstream of or within, IDA PMID:8980224
- Angpt2 (angiopoietin 2): acts upstream of or within, TAS PMID:8384837
- Angptl1 (angiopoietin-like 1): acts upstream of or within, IPI with Tek PMID:10051567 | involved in, IBA
- Bcar1 (breast cancer anti-estrogen resistance 1): involved in, IBA; IEA
- Clnk (cytokine-dependent hematopoietic cell linker): acts upstream of or within, IDA PMID:10562326 | involved in, IMP PMID:10744659; IBA
- Csf1 (colony stimulating factor 1 (macrophage)): involved in, IEA; ISO
- Csf1r (colony stimulating factor 1 receptor): involved in, IDA PMID:19100238; IMP PMID:8262059; IEA; IBA
- Ddr2 (discoidin domain receptor family, member 2): acts upstream of or within, IDA PMID:11723120 | involved in, IEA; IBA
- Dok1 (docking protein 1): acts upstream of or within, IPI with Csf1 PMID:10585470
- Dok2 (docking protein 2): acts upstream of or within, IPI with Lyn PMID:10428862; IPI with Il4ra PMID:9697832
- Dok4 (docking protein 4): acts upstream of or within, IPI with Ret PMID:11470823 | involved in, IBA
- Dok5 (docking protein 5): acts upstream of or within, IPI with Ret PMID:11470823 | involved in, IBA
- Epha1 (Eph receptor A1): involved in, IEA; ISS; IBA; ISO
- Ephb2 (Eph receptor B2): acts upstream of or within, IDA PMID:14988728 | involved in, IEA
- Erbb2 (erb-b2 receptor tyrosine kinase 2): involved in, IEA; ISS; ISO
- Erbb3 (erb-b2 receptor tyrosine kinase 3): acts upstream of or within, ISO | involved in, IEA; ISO
- Erbb4 (erb-b2 receptor tyrosine kinase 4): involved in, IEA; ISS; ISO
- Frs2 (fibroblast growth factor receptor substrate 2): acts upstream of or within, IDA PMID:9182757
- Gdnf (glial cell line derived neurotrophic factor): acts upstream of or within, TAS PMID:11731455 | involved in, ISO
- Gfra1 (glial cell line derived neurotrophic factor family receptor alpha 1): acts upstream of or within, TAS PMID:10331972 | involved in, ISO; IEA
- Gfra2 (glial cell line derived neurotrophic factor family receptor alpha 2): acts upstream of or within, IGI with Nrtn PMID:9576965; IGI with Ret PMID:9576965
- Gfra3 (glial cell line derived neurotrophic factor family receptor alpha 3): acts upstream of or within, TAS PMID:10331972 | involved in, IEA
- Gfra4 (glial cell line derived neurotrophic factor family receptor alpha 4): acts upstream of or within, TAS PMID:10331972
- Lat (linker for activation of T cells): acts upstream of or within, TAS PMID:9489702
- Ltk (leukocyte tyrosine kinase): involved in, IEA; IBA; ISO
- Lyn (Lyn proto-oncogene, Src family tyrosine kinase): involved in, IBA; ISO
- Nrg1 (neuregulin 1): involved in, ISO
- Nrtn (neurturin): acts upstream of or within, IGI with Gfra2 PMID:9576965; IGI with Ret PMID:9576965
- Ntf3 (neurotrophin 3): involved in, IBA; ISO
- Ntrk3 (neurotrophic tyrosine kinase, receptor, type 3): involved in, IEA; IBA; ISO
- Ptprt (protein tyrosine phosphatase receptor type T): involved in, IEA; ISO
- Ret (ret proto-oncogene): acts upstream of or within, IGI with Nrtn PMID:9576965; IGI with Gfra2 PMID:9576965 | involved in, IBA
- Stap1 (signal transducing adaptor family member 1): acts upstream of or within, IDA PMID:10679268 | involved in, IDA PMID:19100238; IBA
- Tek (TEK receptor tyrosine kinase): involved in, IEA; ISS; IBA; ISO
- Tom1l1 (target of myb1-like 1 (chicken)): acts upstream of or within, TAS PMID:11711534

Genes annotated directly: involved in, IBA (30):
Axl, Bdnf, Blk, Blnk, Cass4, Efs, Fgr, Frk, Fyn, Hck, Lck, Lcp2, Mertk, Musk, Nedd9, Ngf, Ntf5, Ptk6, Ros1, Ryk, Samd10, Samd12, Sh2d6, Shc2, Shc3,
Shc4, Srms, Tie1, Tyro3, Yes1

Genes annotated directly: involved in, IEA (24):
Flt1 Epha10 Sh2b1 Ephb1 Ephb6 Flt4 Epha7 Insrr Sh2b3 Epha6 Tradd Gab2 Igf1r Kit Ephb3 Sh2d3c Egfr Insr Epha8 Epha4 Kif16b Ephb4 Ptk2b Epha3

Genes annotated directly: involved in, IEA; IBA (12):
- Met (met proto-oncogene, receptor tyrosine kinase)
- Flt3 (FMS-like tyrosine kinase 3)
- Ntrk1 (neurotrophic tyrosine kinase, receptor, type 1)
- Pdgfra (platelet derived growth factor receptor, alpha polypeptide)
- Ntrk2 (neurotrophic tyrosine kinase, receptor, type 2)
- Ror2 (receptor tyrosine kinase-like orphan receptor 2)
- Ddr1 (discoidin domain receptor family, member 1)
- Epha2 (Eph receptor A2)
- Epha5 (Eph receptor A5)
- Kdr (kinase insert domain protein receptor)
- Pdgfrb (platelet derived growth factor receptor, beta polypeptide)
- Mst1r (macrophage stimulating 1 receptor (c-met-related tyrosine kinase))

Shown not to apply (1):
- Ror1 (receptor tyrosine kinase-like orphan receptor 1): involved in, IBA

GO term: cell surface receptor protein tyrosine kinase signaling pathway
The series of molecular signals initiated by an extracellular ligand binding to a receptor on the surface of the target cell where the receptor possesses tyrosine kinase activity, and ending with the regulation of a downstream cellular process, e.g. transcription.
Identifier: GO:0007169
Synonyms: transmembrane receptor protein tyrosine kinase signalling pathway
Parent terms: is a enzyme-linked receptor protein signaling pathway
Child terms with annotated genes: activation of transmembrane receptor protein tyrosine kinase activity (4); insulin receptor signaling pathway (89); fibroblast growth factor receptor signaling pathway (51); brain-derived neurotrophic factor receptor signaling pathway (9); glial cell-derived neurotrophic factor receptor signaling pathway (16); collagen-activated tyrosine kinase receptor signaling pathway (12); vascular endothelial growth factor signaling pathway (22); Kit signaling pathway (3); ERBB signaling pathway (76); platelet-derived growth factor receptor signaling pathway (43); insulin-like growth factor receptor signaling pathway (30); vascular endothelial growth factor receptor signaling pathway (25); neurotrophin TRK receptor signaling pathway (17); hepatocyte growth factor receptor signaling pathway (9); ephrin receptor signaling pathway (43); Tie signaling pathway (5); growth hormone receptor signaling pathway (18)
